# Excessive wrinkled skin

Organism: Homo sapiens
Source: Human Phenotype Ontology gene annotations

Genes with this phenotype in their diseases (31):
- ABCC6 (ATP binding cassette subfamily C member 6): Pseudoxanthoma elasticum (ORPHA:758, very frequent)
- ACD (ACD shelterin complex subunit and telomerase recruitment factor): Hoyeraal-Hreidarsson syndrome (ORPHA:3322, frequent)
- ADAMTS2 (ADAM metallopeptidase with thrombospondin type 1 motif 2): Dermatosparaxis Ehlers-Danlos syndrome (ORPHA:1901, very frequent)
- ADAMTSL2 (ADAMTS like 2): Dermatosparaxis Ehlers-Danlos syndrome (ORPHA:1901, very frequent)
- ATP6V0A2 (ATPase H+ transporting V0 subunit a2): Autosomal recessive cutis laxa type 2, classic type (ORPHA:357074, very frequent); Wrinkly skin syndrome (ORPHA:2834, very frequent); autosomal recessive cutis laxa type 2A (OMIM:219200, 13/13)
- ATP6V1A (ATPase H+ transporting V1 subunit A): Autosomal recessive cutis laxa type 2, classic type (ORPHA:357074, very frequent)
- ATP6V1E1 (ATPase H+ transporting V1 subunit E1): Autosomal recessive cutis laxa type 2, classic type (ORPHA:357074, very frequent)
- BRAF (B-Raf proto-oncogene, serine/threonine kinase): Cardiofaciocutaneous syndrome (ORPHA:1340, very frequent); Noonan syndrome with multiple lentigines (ORPHA:500, occasional)
- BUD13 (BUD13 spliceosome associated protein): achalasia-progeroid syndrome (OMIM:621123, 5/5)
- COG7 (component of oligomeric golgi complex 7): COG7-congenital disorder of glycosylation (OMIM:608779, 5/5); COG7-CDG (ORPHA:79333, frequent)
- COL3A1 (collagen type III alpha 1 chain): Acrogeria (ORPHA:2500, frequent)
- DKC1 (dyskerin pseudouridine synthase 1): Hoyeraal-Hreidarsson syndrome (ORPHA:3322, frequent)
- ENPP1 (ectonucleotide pyrophosphatase/phosphodiesterase 1): Pseudoxanthoma elasticum (ORPHA:758, very frequent)
- FGFR3 (fibroblast growth factor receptor 3): Thanatophoric dysplasia type 1 (ORPHA:1860, frequent)
- H4C5 (H4 clustered histone 5): Tessadori-Van Haaften neurodevelopmental syndrome 3 (OMIM:619950, 1/17)
- KRAS (KRas proto-oncogene, GTPase): Cardiofaciocutaneous syndrome (ORPHA:1340, very frequent)
- MAP2K1 (mitogen-activated protein kinase kinase 1): Cardiofaciocutaneous syndrome (ORPHA:1340, very frequent)
- MAP2K2 (mitogen-activated protein kinase kinase 2): Cardiofaciocutaneous syndrome (ORPHA:1340, very frequent)
- PARN (poly(A)-specific ribonuclease): Hoyeraal-Hreidarsson syndrome (ORPHA:3322, frequent)
- PIK3R1 (phosphoinositide-3-kinase regulatory subunit 1): SHORT syndrome (ORPHA:3163, frequent)
- PLOD1 (procollagen-lysine,2-oxoglutarate 5-dioxygenase 1): Ehlers-Danlos syndrome, kyphoscoliotic type 1 (OMIM:225400)
- PTEN (phosphatase and tensin homolog): Segmental outgrowth-lipomatosis-arteriovenous malformation-epidermal nevus syndrome (ORPHA:137608, very frequent)
- PTPN11 (protein tyrosine phosphatase non-receptor type 11): Noonan syndrome with multiple lentigines (ORPHA:500, occasional)
- PYCR1 (pyrroline-5-carboxylate reductase 1): autosomal recessive cutis laxa type 2B (OMIM:612940, 9/9); PYCR1-related de Barsy syndrome (OMIM:614438, 22/22)
- RAF1 (Raf-1 proto-oncogene, serine/threonine kinase): Noonan syndrome with multiple lentigines (ORPHA:500, occasional)
- RTEL1 (regulator of telomere elongation helicase 1): Hoyeraal-Hreidarsson syndrome (ORPHA:3322, frequent)
- SMARCA2 (SWI/SNF related BAF chromatin remodeling complex subunit ATPase 2): intellectual disability-sparse hair-brachydactyly syndrome (OMIM:601358, 18/36); Nicolaides-Baraitser syndrome (ORPHA:3051, frequent)
- TERC (telomerase RNA component): Hoyeraal-Hreidarsson syndrome (ORPHA:3322, frequent)
- TERT (telomerase reverse transcriptase): Hoyeraal-Hreidarsson syndrome (ORPHA:3322, frequent)
- TINF2 (TERF1 interacting nuclear factor 2): Hoyeraal-Hreidarsson syndrome (ORPHA:3322, frequent)
- TWIST2 (twist family bHLH transcription factor 2): Ablepharon macrostomia syndrome (ORPHA:920, frequent)

Further genes annotated to more specific terms (12):
TBL1XR1, CFTR, RIT1, CSTA, LZTR1, FGFR2, MRAS, C1R, ZNF469, TGM5, DSE, CHST14

Identifier: HP:0007392
Parent terms: is a Abnormally lax or hyperextensible skin; is a Premature skin wrinkling
Child terms with annotated genes: Excessive skin wrinkling on dorsum of hands and fingers (2); Excessive wrinkling of palmar skin (16)
